Organism: Mus musculus
Source: miEAA, GO Annotations indirect mature

microRNAs (33):
mmu-miR-425-5p mmu-miR-466l-5p mmu-miR-511-3p mmu-miR-182-5p mmu-miR-466m-3p mmu-miR-3097-5p mmu-miR-466j mmu-miR-3473c mmu-miR-669m-5p mmu-miR-466n-5p mmu-miR-466i-5p mmu-miR-466c-3p mmu-miR-1b-5p mmu-miR-691 mmu-miR-181b-5p mmu-miR-7b-5p mmu-miR-546 mmu-miR-3074-5p mmu-miR-203-3p mmu-miR-709 mmu-miR-148a-3p mmu-miR-210-3p mmu-miR-27a-3p mmu-miR-466d-5p mmu-miR-466b-3p
mmu-miR-466f-3p mmu-miR-466h-5p mmu-miR-466k mmu-miR-466o-3p mmu-let-7e-5p mmu-miR-466f mmu-miR-466m-5p mmu-miR-466p-3p

microRNA set: mast cell activation (GO:0045576)
